Organism: Homo sapiens
Source: Gene Ontology annotations
Aspect: cellular component
Further genes annotated only to more specific terms: 2278
Evidence codes: IBA biological aspect of ancestor; IEA electronic annotation; ISS sequence or structural similarity

Genes annotated directly (2):
- ALPL (alkaline phosphatase, biomineralization associated): is active in, IEA | located in, IEA
- PHOSPHO1 (phosphoethanolamine/phosphocholine phosphatase 1): is active in, ISS; IBA | located in, IEA

GO term: extracellular membrane-bounded organelle
Organized structure of distinctive morphology and function, bounded by a lipid bilayer membrane and occurring outside the cell.
Identifier: GO:0065010
Synonyms: extracellular membrane-enclosed organelle
Parent terms: is a membrane-bounded organelle; is a extracellular organelle
Child terms with annotated genes: extracellular vesicle (2280)
